Organism: Homo sapiens
Source: Enrichr library GeDiPNet 2023
Set type: genes associated with a disease
Resource: http://gedipnet.bicnirrh.res.in/

Genes (14):
CTSH, DNMT1, HCRT, HLA-DQB1, HLA-DRB1, KCNMA1, KCNMA1-AS1, MOG, NPC1, NPC2, P2RY11, TBCD, TNFSF4, ZNF365

Gene set: Cataplexy
